SH2D5
Homo sapiens, miEAA, NPInter mature

microRNAs (6):
hsa-miR-519e-3p, hsa-miR-432-3p, hsa-miR-1207-3p, hsa-miR-515-3p, hsa-miR-513c-5p, hsa-miR-7-2-3p
